# positive regulation of macrophage derived foam cell differentiation

Organism: Homo sapiens
Source: Gene Ontology annotations
Aspect: biological process
Evidence codes: IC inferred by curator; IDA direct assay; IEA electronic annotation; IGI genetic interaction; IMP mutant phenotype; ISS sequence or structural similarity; TAS traceable author statement

Any process that increases the rate, frequency or extent of macrophage derived foam cell differentiation. Macrophage derived foam cell differentiation is the process in which a macrophage acquires the specialized features of a foam cell. A foam cell is a type of cell containing lipids in small vacuoles and typically seen in atherosclerotic lesions, as well as other conditions.

Genes annotated directly (21):
- AGT (angiotensinogen): involved in, IDA PMID:18971559
- AGTR1 (angiotensin II receptor type 1): involved in, IMP PMID:18971559
- ALOX15B (arachidonate 15-lipoxygenase type B): involved in, IMP PMID:22912809
- APOB (apolipoprotein B): involved in, IDA PMID:17244792; IDA PMID:18322245; IDA PMID:19114110
- CD36 (CD36 molecule (CD36 blood group)): acts upstream of, IMP PMID:10772654 | involved in, IEA
- CSF1 (colony stimulating factor 1): involved in, IDA PMID:17244792
- CSF2 (colony stimulating factor 2): involved in, IDA PMID:19032770
- IL18 (interleukin 18): involved in, ISS; IEA
- IL1B (interleukin 1 beta): involved in, IDA PMID:19032770
- LPL (lipoprotein lipase): acts upstream of, IMP PMID:12573449 | involved in, IEA
- MAPK9 (mitogen-activated protein kinase 9): involved in, IMP PMID:18262097
- MIR185 (microRNA 185): involved in, IMP PMID:26523989
- MSR1 (macrophage scavenger receptor 1): involved in, IEA; ISS PMID:12376530
- NFKB1 (nuclear factor kappa B subunit 1): involved in, IGI with NFKBIA PMID:16938301
- PF4 (platelet factor 4): involved in, IDA PMID:17244792
- PLA2G10 (phospholipase A2 group X): involved in, IC PMID:18511424
- PLA2G2A (phospholipase A2 group IIA): acts upstream of, TAS PMID:18827909
- PLA2G3 (phospholipase A2 group III): involved in, IDA PMID:18801741
- PLA2G5 (phospholipase A2 group V): involved in, ISS
- PRKCH (protein kinase C eta): involved in, ISS; IEA
- TNF (tumor necrosis factor): involved in, IDA PMID:19032770

Identifier: GO:0010744
Parent terms: is a regulation of macrophage derived foam cell differentiation; is a positive regulation of cell differentiation
Regulates: positively regulates macrophage derived foam cell differentiation
